Organism: Homo sapiens
Source: ChEA3, ARCHS4 co-expression library
Content: the 300 genes whose expression follows the factor's most closely across public RNA-seq samples

Co-expressed genes (300):
CA5A, ZBTB8B, ZNF713, FAM221A, ZNF793, TSLIG3C, HCAR1, TCF23, TRIM73, PDZD7, NPFFR1, GTF2IRD2, PKD1L2, ZNF774, MORN3, ZBTB8A, C5AR2, BCAS4, ZNF556, OR7D2, AP4S1, TLCD2, TMEM266, PCDHB1, MPV17L,
ADGRD2, CNR2, P2RX5-TAX1BP3, RILPL1, SLC35E3, KIR3DX1, ZNF891, ZNF26, SLC25A45, WTIP, NUGGC, ZNF665, MCF2L2, SPIRE2, TFAP4, STPG1, TSPAN10, ZNF8, RBM22P2, MOGAT3, PGBD4, NMNAT1, RPS6KA5, SCLY, MARCKSL1P2,
SH2D3A, ZNF785, TMEM105, OLA1P3, CCDC122, PPP5D1P, ZNF674, TRIM72, ZNF716, ZNF506, ZNF383, OPA3, MRPS17P1, ZNF70, ZNF850, FAM227A, CATSPERG, ACOT11, LRRC57, PSPN, ZNF554, ATP1A4, RNFT2, PCBD2, TMEM192,
PDE4C, EFCAB12, LRRC74B, PDE11A, FAM228B, IZUMO2, HNRNPA1P54, KIF6, ZNF431, ZNF320, PDCD6IPP2, PCDHA4, FBXO48, SCAND2P, PCDHGA6, GABPB2, ZBTB3, ZNF382, METTL21A, IDO2, ZNF99, HINFP, ACBD7, XPNPEP3, CABP4,
FOXL2NB, DMAC2L, KCTD19, HYPK, ZNF385C, HTN1, TCEANC2, CFAP92, MTFMT, POLR2J3, SLC52A1, RDH13, AGO3, LRRC36, ZDHHC24, FAAP24, SLC25A16, CLN3, PROSER3, CYB5R5, ZNF829, GALR1, F2RL3, GEMIN6, MTO1,
PXMP4, ZNF557, CARD14, ZNF490, SFXN2, SLC26A8, HERC2P5, TMEM213, SHOX, HELB, PLA2G4C, CYP27C1, USHBP1, HERC2P8, ASB18, ZSWIM1, TMEM212, PRR19, CNKSR3, SPRYD4, STMND1, PAAF1, ASPA, OPRD1, ADAMTSL3,
SLC9A4, MYO15A, LINC02210, TOGARAM2, FER1L5, PLEKHD1, SPATA6L, HYKK, RHBG, PCDHGA8, ZNF843, CEACAM22P, GTF2IP7, SLC1A6, TRIM41, CFAP69, SPATA17, CCNB3P1, PTGES3L, CFAP74, POLN, WFDC1, CCDC30, TCAF2, TERB1,
AMD1P4, SLC36A2, ABCA9, LRRD1, MAS1, NOS1, ZNF321P, SPACA6, GFOD2, ZNF969P, C2CD3, CCDC200, ASB3, PCSK7, SUZ12P1, EXOSC6, TMEM68, DAPK2, ACOXL, ZNF445, CCDC125, AP1M1, SHISA9, SLC27A5, AACS,
DAND5, ORAI2, ISY1-RAB43, OLA1P2, NCMAP, TAF8, RPP14, DMC1, GLB1L3, ZC3H8, ARSG, COX18, ZNF396, GANAB, SLFN12L, CYP4F8, ZNF37BP, MANSC1, FUT1, MARVELD3, DNAL1, CATIP, CYSLTR1, ZBTB25, ABHD1,
ZNF333, ZNF835, RAD51D, ZNF101, KCNG4, GSTO2, NXNL2, PTGR2, CCL16, ZYG11A, ZNF527, TMEM116, ANKS3, CHAF1B, USP8, STRC, UQCRHL, IZUMO1, WDR73, XKR9, CCDC150, VENTX, MKRN9P, WDPCP, PPIAL4G,
SH2D6, TPTE2P2, MYLK3, ANKS4B, TCTN2, SLC14A2, ZNF726, MSH5, ZNF7, MPLKIP, LY6G5B, RPAIN, ALG14, WNT9B, LYPD5, ABHD18, VENTXP4, LHFPL5, NEK5, TTC7B, CRPPA, ACTG1P9, INO80C, INTU, CEP43,
BCL2L14, RPLP0P2, SEC61A1, HEMK1, EYS, NDUFV3, GNB1, PCDHA9, CROCCP3, SACK1F, ZKSCAN3, GPR137C, ATP8B3, GRM6, SWSAP1, SZRD1, ZNF688, TMC7, ZNF90P3, ZNF19, EFCAB11, WHAMMP3, DISP2, CA5B, ETFBKMT

Transcription factor: ZNF500 (zinc finger protein 500)
